# neurotrophin TRK receptor signaling pathway

Organism: Xenopus tropicalis
Source: Gene Ontology annotations
Aspect: biological process
Evidence codes: IBA biological aspect of ancestor; IEA electronic annotation

The series of molecular signals initiated by neurotrophin binding to its receptor on the surface of a target cell where the receptor possesses tyrosine kinase activity, and ending with the regulation of a downstream cellular process, e.g. transcription.

Genes annotated directly (3):
- zfyve27 (zinc finger FYVE domain containing 27): involved in, IBA
- hap1 (huntingtin-associated protein 1): involved in, IBA
- akt1s1 (AKT1 substrate 1 (proline rich)): acts upstream of or within, IEA

Identifier: GO:0048011
Synonyms: tropomyosin-receptor-kinase signaling
Parent terms: is a cell surface receptor protein tyrosine kinase signaling pathway; is a neurotrophin signaling pathway
